Organism: Arabidopsis thaliana
Source: AGRIS AtRegNet (part 1 of 2)

DAP-seq targets, PMID 27203113 (4974):
2-Cys Prx B, 4CL1, 4CL2, 4CL3, 4CL5, 4CL8, A/N-InvD, A/N-InvF, A7, AAC1, AAE15, AAE3, AAE5, AAE7, AAH, AAP3, AAPT2, AAT1, ABA2, ABC1, ABC4, ABCA12, ABCA6, ABCB12, ABCB14,
ABCB17, ABCB21, ABCB25, ABCB26, ABCB9, ABCC12, ABCC14, ABCC2, ABCC4, ABCC5, ABCE3, ABCG1, ABCG11, ABCG12, ABCG13, ABCG17, ABCG18, ABCG21, ABCG22, ABCG23, ABCG25, ABCG26, ABCG31, ABCG34, ABCG35,
ABCG37, ABCG5, ABCI11, ABCI16, ABR1, ABS2, ACA.l, ACA2, ACA4, ACA7, ACBP2, ACC1, ACD2, ACD5, ACDO1, ACHT4, ACI1, ACL, ACOS5, ACR7, ACR8, ACS12, ACS8, ACT3, ACX2,
ACX3, ADAP, ADC2, ADF5, ADH1, ADR1-L2, ADS1, ADT4, ADT5, ADT6, AFH1, AFP1, AGAL2, AGC1.5, AGC2-1, AGD6, AGF1, AGG3, AGL102, AGL41, AGL51, AGL83, AGL95, AGL99, AGO2,
AGO4, AGO5, AGP1, AGP15, AGP21, AGP27, AGP31, AGT, AGT2, AHG1, AHL1, AHL18, AHL20, AHL22, AIF1, AIG1, AIG2L, AIRP2, AK-HSDH I, AK-LYS1, AKN2, AKR4C11, ALC, ALDH10A9, ALDH11A3,
ALDH2C4, ALDH3F1, ALE2, ALG3, ALPHA DOX2, AME3, AMI1, AMP1, AMT1;2, AMT1;4, AMT1;5, AMY1, AN, ANK1, ANN5, ANNAT4, ANX2, AO1, AOS, AOX1A, AP2, AP4.3A, APC6, APEM9, APG2,
APK2A, APL1, APO3, APPB1, APRL4, APRR2, APS3, APTX, APX1, APX3, APX6, APY1, APY2, AR781, ARA7, ARAC5, ARF1, ARF19, ARF1A1C, ARF6, ARF9, ARG1, ARGOS, ARLA1C, ARO1,
ARO2, ARO3, ARP1, ARP6, ARR4, ARR9, ArRABA1h, AS1, ASAT1, ASE3, ASG3, ASG4, ASG5, ASHR2, ASIL2, ASL9, ASML2, ASN1, ASPG1, ASPGB1, ASY3, AT-HF, AT1G01230, AT1G01305, AT1G01320,
AT1G01390, AT1G01453, AT1G01500, AT1G01540, AT1G01570, AT1G01810, AT1G01980, AT1G02040, AT1G02060, AT1G02070, AT1G02150, AT1G02360, AT1G02460, AT1G02650, AT1G02810, AT1G02816, AT1G02960, AT1G03010, AT1G03070, AT1G03103, AT1G03106, AT1G03220, AT1G03320, AT1G03440, AT1G03650,
AT1G03820, AT1G03910, AT1G04000, AT1G04171, AT1G04200, AT1G04210, AT1G04430, AT1G04445, AT1G04457, AT1G04780, AT1G04830, AT1G04930, AT1G04990, AT1G05020, AT1G05060, AT1G05150, AT1G05220, AT1G05291, AT1G05340, AT1G05370, AT1G05520, AT1G05540, AT1G05615, AT1G05675, AT1G05805,
AT1G06000, AT1G06002, AT1G06060, AT1G06148, AT1G06265, AT1G06340, AT1G06380, AT1G06730, AT1G06750, AT1G06840, AT1G06923, AT1G06990, AT1G07030, AT1G07080, AT1G07170, AT1G07270, AT1G07280, AT1G07560, AT1G07680, AT1G07728, AT1G07740, AT1G07850, AT1G08170, AT1G08220, AT1G08280,
AT1G08390, AT1G08410, AT1G08530, AT1G08592, AT1G08735, AT1G08890, AT1G09010, AT1G09176, AT1G09245, AT1G09290, AT1G09390, AT1G09410, AT1G09520, AT1G09575, AT1G09750, AT1G09980, AT1G10020, AT1G10040, AT1G10140, AT1G10380, AT1G10390, AT1G10410, AT1G10530, AT1G10580, AT1G10590,
AT1G10690, AT1G10820, AT1G10850, AT1G10880, AT1G11040, AT1G11050, AT1G11055, AT1G11070, AT1G11160, AT1G11170, AT1G11210, AT1G11265, AT1G11300, AT1G11340, AT1G11410, AT1G11520, AT1G11660, AT1G11670, AT1G11730, AT1G11740, AT1G11765, AT1G11770, AT1G11850, AT1G11860, AT1G11920,
AT1G12000, AT1G12030, AT1G12064, AT1G12380, AT1G12390, AT1G12450, AT1G12500, AT1G12570, AT1G12810, AT1G12845, AT1G12960, AT1G13130, AT1G13370, AT1G13390, AT1G13670, AT1G13810, AT1G14040, AT1G14240, AT1G14270, AT1G14345, AT1G14580, AT1G14600, AT1G14710, AT1G14780, AT1G14890,
AT1G14930, AT1G14970, AT1G15002, AT1G15045, AT1G15060, AT1G15200, AT1G15230, AT1G15240, AT1G15400, AT1G15470, AT1G15530, AT1G15560, AT1G15670, AT1G15800, AT1G15830, AT1G15840, AT1G16310, AT1G16445, AT1G16500, AT1G16560, AT1G16600, AT1G16770, AT1G16850, AT1G16950, AT1G17130,
AT1G17160, AT1G17310, AT1G17430, AT1G17620, AT1G17850, AT1G17860, AT1G17940, AT1G17970, AT1G18280, AT1G18335, AT1G18382, AT1G18540, AT1G18680, AT1G18720, AT1G18760, AT1G19000, AT1G19010, AT1G19030, AT1G19110, AT1G19170, AT1G19190, AT1G19210, AT1G19230, AT1G19330, AT1G19480,
AT1G19485, AT1G19540, AT1G19620, AT1G19860, AT1G19880, AT1G19970, AT1G20030, AT1G20240, AT1G20310, AT1G20380, AT1G20390, AT1G20460, AT1G20480, AT1G20520, AT1G20530, AT1G20730, AT1G20740, AT1G20750, AT1G20790, AT1G20950, AT1G21010, AT1G21050, AT1G21220, AT1G21290, AT1G21300,
AT1G21350, AT1G21370, AT1G21475, AT1G21500, AT1G21525, AT1G21530, AT1G21651, AT1G21670, AT1G21680, AT1G21973, AT1G22110, AT1G22140, AT1G22190, AT1G22230, AT1G22350, AT1G22460, AT1G22540, AT1G22600, AT1G22610, AT1G22680, AT1G22790, AT1G22882, AT1G22900, AT1G23000, AT1G23040,
AT1G23220, AT1G23270, AT1G23300, AT1G23350, AT1G23390, AT1G23410, AT1G23510, AT1G23640, AT1G23710, AT1G23720, AT1G23790, AT1G23810, AT1G24010, AT1G24095, AT1G24148, AT1G24267, AT1G24310, AT1G24430, AT1G24530, AT1G24600, AT1G25275, AT1G25300, AT1G25370, AT1G25400, AT1G25472,
AT1G25510, AT1G25530, AT1G26160, AT1G26200, AT1G26300, AT1G26640, AT1G26900, AT1G27030, AT1G27050, AT1G27100, AT1G27110, AT1G27120, AT1G27170, AT1G27180, AT1G27210, AT1G27285, AT1G27300, AT1G27590, AT1G27670, AT1G27710, AT1G27900, AT1G27930, AT1G27990, AT1G28000, AT1G28080,
AT1G28240, AT1G28390, AT1G28395, AT1G28570, AT1G28685, AT1G28760, AT1G29010, AT1G29041, AT1G29090, AT1G29120, AT1G29160, AT1G29240, AT1G29570, AT1G29640, AT1G29660, AT1G29680, AT1G29715, AT1G29760, AT1G29790, AT1G29850, AT1G29965, AT1G30020, AT1G30080, AT1G30180, AT1G30250,
AT1G30280, AT1G30282, AT1G30320, AT1G30340, AT1G30350, AT1G30540, AT1G30600, AT1G30660, AT1G30670, AT1G30680, AT1G30710, AT1G30740, AT1G30795, AT1G30800, AT1G30860, AT1G30890, AT1G30930, AT1G31240, AT1G31410, AT1G31550, AT1G31670, AT1G31710, AT1G31720, AT1G31760, AT1G31780,
AT1G31960, AT1G32470, AT1G32570, AT1G32710, AT1G32740, AT1G32860, AT1G32880, AT1G33080, AT1G33102, AT1G33160, AT1G33250, AT1G33290, AT1G33420, AT1G33840, AT1G34044, AT1G34100, AT1G34150, AT1G34520, AT1G34530, AT1G34545, AT1G34575, AT1G34750, AT1G35060, AT1G35330, AT1G35350,
AT1G35420, AT1G35510, AT1G35560, AT1G35830, AT1G35920, AT1G36050, AT1G43000, AT1G43245, AT1G44000, AT1G44020, AT1G44080, AT1G44760, AT1G44780, AT1G44810, AT1G44830, AT1G44970, AT1G45000, AT1G45063, AT1G45160, AT1G45170, AT1G45238, AT1G45688, AT1G46552, AT1G47265, AT1G47271,
AT1G47410, AT1G47540, AT1G47570, AT1G47610, AT1G47655, AT1G47730, AT1G47765, AT1G47790, AT1G47860, AT1G47880, AT1G48060, AT1G48070, AT1G48100, AT1G48230, AT1G48330, AT1G48400, AT1G48550, AT1G48598, AT1G48610, AT1G48698, AT1G48960, AT1G48970, AT1G49000, AT1G49032, AT1G49050,
AT1G49110, AT1G49260, AT1G49390, AT1G49450, AT1G49500, AT1G49520, AT1G49560, AT1G49750, AT1G49850, AT1G49900, AT1G50020, AT1G50450, AT1G50720, AT1G50870, AT1G50880, AT1G51210, AT1G51310, AT1G51350, AT1G51355, AT1G51850, AT1G51980, AT1G52000, AT1G52130, AT1G52140, AT1G52210,
AT1G52320, AT1G52330, AT1G52347, AT1G52510, AT1G52560, AT1G52590, AT1G52710, AT1G52820, AT1G52870, AT1G53010, AT1G53039, AT1G53163, AT1G53180, AT1G53560, AT1G53625, AT1G53820, AT1G54020, AT1G54035, AT1G54070, AT1G54200, AT1G54220, AT1G54290, AT1G54460, AT1G54530, AT1G54550,
AT1G54890, AT1G55140, AT1G55270, AT1G55680, AT1G55770, AT1G55880, AT1G55890, AT1G56020, AT1G56120, AT1G56145, AT1G56220, AT1G56540, AT1G56670, AT1G56710, AT1G57600, AT1G57790, AT1G57810, AT1G58050, AT1G58055, AT1G58110, AT1G58602, AT1G59770, AT1G59880, AT1G59910, AT1G59950,
AT1G59960, AT1G60080, AT1G60120, AT1G60230, AT1G60590, AT1G60783, AT1G61370, AT1G61430, AT1G61460, AT1G61610, AT1G61660, AT1G61790, AT1G61890, AT1G61920, AT1G62050, AT1G62170, AT1G62190, AT1G62290, AT1G62301, AT1G62320, AT1G62520, AT1G62660, AT1G62770, AT1G62790, AT1G62870,
AT1G62970, AT1G63010, AT1G63170, AT1G63205, AT1G63420, AT1G63590, AT1G63810, AT1G64020, AT1G64065, AT1G64140, AT1G64142, AT1G64270, AT1G64380, AT1G64450, AT1G64470, AT1G64500, AT1G64540, AT1G64572, AT1G64590, AT1G64610, AT1G64625, AT1G65000, AT1G65020, AT1G65070, AT1G65130,
AT1G65365, AT1G65385, AT1G65510, AT1G65690, AT1G65710, AT1G65720, AT1G65760, AT1G65875, AT1G66130, AT1G66220, AT1G66345, AT1G66420, AT1G66450, AT1G66530, AT1G66553, AT1G66710, AT1G66810, AT1G66820, AT1G66870, AT1G67000, AT1G67020, AT1G67035, AT1G67050, AT1G67120, AT1G67160,
AT1G67328, AT1G67340, AT1G67400, AT1G67455, AT1G67510, AT1G67570, AT1G67700, AT1G67855, AT1G67865, AT1G67880, AT1G67920, AT1G68200, AT1G68220, AT1G68400, AT1G68440, AT1G68552, AT1G68670, AT1G68680, AT1G68845, AT1G68980, AT1G69100, AT1G69160, AT1G69252, AT1G69510, AT1G69520,
AT1G69730, AT1G69790, AT1G69860, AT1G69890, AT1G69900, AT1G70080, AT1G70340, AT1G70550, AT1G70620, AT1G70640, AT1G70780, AT1G70782, AT1G70820, AT1G70880, AT1G70944, AT1G70960, AT1G70985, AT1G71020, AT1G71460, AT1G71690, AT1G71691, AT1G71865, AT1G71870, AT1G71950, AT1G72010,
AT1G72020, AT1G72090, AT1G72100, AT1G72120, AT1G72140, AT1G72270, AT1G72290, AT1G72350, AT1G72460, AT1G72480, AT1G72500, AT1G72530, AT1G72580, AT1G72590, AT1G72740, AT1G72790, AT1G72800, AT1G72810, AT1G72900, AT1G73170, AT1G73240, AT1G73340, AT1G73350, AT1G73380, AT1G73480,
AT1G73530, AT1G73560, AT1G73602, AT1G73620, AT1G73655, AT1G73750, AT1G73810, AT1G73850, AT1G73885, AT1G73970, AT1G74070, AT1G74220, AT1G74250, AT1G74280, AT1G74290, AT1G74300, AT1G74330, AT1G74350, AT1G74360, AT1G74458, AT1G74680, AT1G75050, AT1G75090, AT1G75160, AT1G75163,
AT1G75170, AT1G75210, AT1G75400, AT1G75460, AT1G75580, AT1G75590, AT1G75600, AT1G75610, AT1G75620, AT1G75640, AT1G75710, AT1G75810, AT1G75870, AT1G75970, AT1G75990, AT1G76020, AT1G76070, AT1G76120, AT1G76140, AT1G76240, AT1G76250, AT1G76290, AT1G76360, AT1G76380, AT1G76720,
AT1G76880, AT1G76920, AT1G76955, AT1G77090, AT1G77200, AT1G77260, AT1G77280, AT1G77370, AT1G77405, AT1G77520, AT1G77640, AT1G77770, AT1G77780, AT1G77790, AT1G77820, AT1G77890, AT1G78030, AT1G78040, AT1G78140, AT1G78280, AT1G78310, AT1G78400, AT1G78420, AT1G78450, AT1G78520,
AT1G78620, AT1G78790, AT1G78820, AT1G78850, AT1G78860, AT1G78910, AT1G78915, AT1G78940, AT1G78990, AT1G78995, AT1G79080, AT1G79245, AT1G79420, AT1G79640, AT1G80060, AT1G80120, AT1G80150, AT1G80180, AT1G80450, AT1G80530, AT1G80540, AT1G80620, AT1G80890, AT1G80960, AT1G80980,
AT2G01023, AT2G01300, AT2G01372, AT2G01410, AT2G01480, AT2G01610, AT2G01680, AT2G01710, AT2G01820, AT2G01920, AT2G01970, AT2G02023, AT2G02060, AT2G02148, AT2G02370, AT2G02400, AT2G02410, AT2G02550, AT2G02700, AT2G02795, AT2G03000, AT2G03110, AT2G03250, AT2G03360, AT2G03380,
AT2G03500, AT2G03550, AT2G03740, AT2G03910, AT2G03955, AT2G04110, AT2G04115, AT2G04235, AT2G04360, AT2G04420, AT2G04495, AT2G04580, AT2G04590, AT2G04625, AT2G04680, AT2G04740, AT2G04795, AT2G04820, AT2G05060, AT2G05133, AT2G05294, AT2G05330, AT2G05600, AT2G05720, AT2G05790,
AT2G05800, AT2G06060, AT2G06860, AT2G07687, AT2G07704, AT2G07806, AT2G07811, AT2G08986, AT2G10450, AT2G10530, AT2G11890, AT2G12462, AT2G12475, AT2G13420, AT2G13422, AT2G13690, AT2G14206, AT2G14290, AT2G14460, AT2G14692, AT2G14878, AT2G14880, AT2G14900, AT2G14980, AT2G15020,
AT2G15060, AT2G15260, AT2G15327, AT2G15345, AT2G15580, AT2G15630, AT2G15880, AT2G15980, AT2G16660, AT2G16670, AT2G16690, AT2G16710, AT2G16730, AT2G16895, AT2G17030, AT2G17320, AT2G17350, AT2G17477, AT2G17810, AT2G17860, AT2G17880, AT2G18245, AT2G18330, AT2G18340, AT2G18360,
AT2G18520, AT2G18570, AT2G18620, AT2G18735, AT2G18840, AT2G18876, AT2G18917, AT2G18920, AT2G18938, AT2G18940, AT2G18980, AT2G19060, AT2G19130, AT2G19150, AT2G19390, AT2G19700, AT2G19710, AT2G19750, AT2G19880, AT2G19930, AT2G20010, AT2G20030, AT2G20250, AT2G20670, AT2G20721,
AT2G20725, AT2G20780, AT2G20820, AT2G20870, AT2G21080, AT2G21100, AT2G21180, AT2G21230, AT2G21440, AT2G21500, AT2G21990, AT2G22120, AT2G22150, AT2G22180, AT2G22400, AT2G22425, AT2G22590, AT2G22600, AT2G22620, AT2G22795, AT2G22890, AT2G23060, AT2G23093, AT2G23370, AT2G23440,
AT2G23450, AT2G23755, AT2G23870, AT2G24020, AT2G24060, AT2G24240, AT2G24255, AT2G24420, AT2G24550, AT2G24580, AT2G24600, AT2G24660, AT2G24990, AT2G25130, AT2G25210, AT2G25260, AT2G25380, AT2G25570, AT2G25690, AT2G25697, AT2G25740, AT2G25790, AT2G25800, AT2G25890, AT2G26030,
AT2G26355, AT2G26450, AT2G26500, AT2G26610, AT2G26695, AT2G26750, AT2G26800, AT2G27080, AT2G27130, AT2G27420, AT2G27440, AT2G27500, AT2G27560, AT2G27580, AT2G27720, AT2G27830, AT2G27940, AT2G28080, AT2G28085, AT2G28120, AT2G28400, AT2G28460, AT2G28620, AT2G28660, AT2G28710,
AT2G28770, AT2G28780, AT2G28790, AT2G28920, AT2G28960, AT2G29065, AT2G29070, AT2G29180, AT2G29360, AT2G29430, AT2G29670, AT2G29780, AT2G29820, AT2G29830, AT2G29860, AT2G29910, AT2G29930, AT2G29970, AT2G30000, AT2G30090, AT2G30300, AT2G30530, AT2G30550, AT2G30630, AT2G30690,
AT2G30710, AT2G31080, AT2G31141, AT2G31210, AT2G31345, AT2G31670, AT2G31730, AT2G31810, AT2G31920, AT2G31990, AT2G32050, AT2G32110, AT2G32170, AT2G32235, AT2G32275, AT2G32350, AT2G32415, AT2G32430, AT2G32487, AT2G32520, AT2G32560, AT2G32750, AT2G32870, AT2G32970, AT2G33010,
AT2G33140, AT2G33160, AT2G33170, AT2G33180, AT2G33320, AT2G33360, AT2G33400, AT2G33550, AT2G33680, AT2G33730, AT2G33830, AT2G34000, AT2G34010, AT2G34140, AT2G34170, AT2G34280, AT2G34360, AT2G34510, AT2G34655, AT2G34740, AT2G34810, AT2G34910, AT2G34990, AT2G35075, AT2G35260,
AT2G35360, AT2G35430, AT2G35450, AT2G35570, AT2G35585, AT2G35615, AT2G35640, AT2G35840, AT2G35850, AT2G35859, AT2G35900, AT2G35910, AT2G35945, AT2G36030, AT2G36110, AT2G36240, AT2G36261, AT2G36295, AT2G36430, AT2G36470, AT2G36500, AT2G36570, AT2G36580, AT2G36600, AT2G36695,
AT2G36916, AT2G36950, AT2G37150, AT2G37200, AT2G37510, AT2G37530, AT2G37610, AT2G37650, AT2G37660, AT2G37820, AT2G37890, AT2G38010, AT2G38330, AT2G38520, AT2G38640, AT2G38695, AT2G38820, AT2G38905, AT2G38920, AT2G38950, AT2G39020, AT2G39260, AT2G39270, AT2G39360, AT2G39805,
AT2G39851, AT2G39975, AT2G39980, AT2G40130, AT2G40205, AT2G40420, AT2G40435, AT2G40450, AT2G40530, AT2G40640, AT2G40650, AT2G40711, AT2G40910, AT2G40920, AT2G41060, AT2G41160, AT2G41250, AT2G41360, AT2G41410, AT2G41480, AT2G41640, AT2G41705, AT2G41750, AT2G41870, AT2G41905,
AT2G41990, AT2G42100, AT2G42110, AT2G42270, AT2G42290, AT2G42300, AT2G42330, AT2G42350, AT2G42360, AT2G42560, AT2G42770, AT2G42780, AT2G42835, AT2G42860, AT2G43140, AT2G43210, AT2G43220, AT2G43310, AT2G43370, AT2G43610, AT2G43620, AT2G43630, AT2G43700, AT2G43770, AT2G43800,
AT2G43860, AT2G43870, AT2G44010, AT2G44130, AT2G44210, AT2G44340, AT2G44400, AT2G44510, AT2G44530, AT2G44600, AT2G44670, AT2G44735, AT2G44920, AT2G44970, AT2G45040, AT2G45300, AT2G45340, AT2G45460, AT2G45530, AT2G45540, AT2G45600, AT2G45610, AT2G45620, AT2G45630, AT2G45685,
AT2G45720, AT2G45750, AT2G45850, AT2G46140, AT2G46160, AT2G46170, AT2G46308, AT2G46375, AT2G46490, AT2G46520, AT2G46600, AT2G46620, AT2G46630, AT2G46735, AT2G46940, AT2G46995, AT2G47740, AT2G47890, AT2G48000, AT2G48030, AT2G48080, AT3G01060, AT3G01085, AT3G01190, AT3G01311,
AT3G01513, AT3G01630, AT3G01660, AT3G01810, AT3G01850, AT3G01870, AT3G01940, AT3G02280, AT3G02335, AT3G02630, AT3G02690, AT3G02880, AT3G02900, AT3G02910, AT3G03000, AT3G03140, AT3G03240, AT3G03272, AT3G03670, AT3G03680, AT3G03855, AT3G03890, AT3G04010, AT3G04330, AT3G04550,
AT3G04600, AT3G04640, AT3G04820, AT3G04890, AT3G04930, AT3G05130, AT3G05150, AT3G05155, AT3G05165, AT3G05170, AT3G05250, AT3G05345, AT3G05390, AT3G05410, AT3G05460, AT3G05470, AT3G05600, AT3G05610, AT3G05620, AT3G05625, AT3G05770, AT3G05937, AT3G05990, AT3G06130, AT3G06145,
AT3G06150, AT3G06280, AT3G06460, AT3G06590, AT3G06640, AT3G06750, AT3G06770, AT3G06780, AT3G06840, AT3G07120, AT3G07230, AT3G07250, AT3G07300, AT3G07350, AT3G07500, AT3G07510, AT3G07620, AT3G07910, AT3G07940, AT3G08020, AT3G08030, AT3G08505, AT3G08670, AT3G08680, AT3G08870,
AT3G08920, AT3G08960, AT3G09000, AT3G09010, AT3G09030, AT3G09060, AT3G09200, AT3G09320, AT3G09430, AT3G09550, AT3G09570, AT3G09580, AT3G09630, AT3G09830, AT3G09890, AT3G09930, AT3G09970, AT3G10015, AT3G10030, AT3G10080, AT3G10130, AT3G10300, AT3G10470, AT3G10580, AT3G10585,
AT3G10680, AT3G10790, AT3G10810, AT3G10986, AT3G11070, AT3G11110, AT3G11120, AT3G11320, AT3G11370, AT3G11385, AT3G11405, AT3G11450, AT3G11470, AT3G11510, AT3G11580, AT3G11690, AT3G11740, AT3G11760, AT3G11920, AT3G12030, AT3G12180, AT3G12345, AT3G12420, AT3G12440, AT3G12502,
AT3G12545, AT3G12880, AT3G12900, AT3G13210, AT3G13310, AT3G13420, AT3G13510, AT3G13525, AT3G13590, AT3G13650, AT3G13672, AT3G13700, AT3G13740, AT3G13770, AT3G13840, AT3G13845, AT3G13980, AT3G14067, AT3G14100, AT3G14240, AT3G14250, AT3G14395, AT3G14431, AT3G14480, AT3G14600,
AT3G14710, AT3G14730, AT3G14760, AT3G14840, AT3G14855, AT3G14910, AT3G15180, AT3G15350, AT3G15357, AT3G15460, AT3G15520, AT3G15530, AT3G15570, AT3G15700, AT3G15720, AT3G15780, AT3G15860, AT3G16060, AT3G16180, AT3G16330, AT3G16350, AT3G16510, AT3G16560, AT3G16670, AT3G16712,
AT3G16850, AT3G17070, AT3G17100, AT3G17110, AT3G17152, AT3G17280, AT3G17340, AT3G17350, AT3G17430, AT3G17550, AT3G17580, AT3G17670, AT3G17710, AT3G17845, AT3G17950, AT3G18020, AT3G18050, AT3G18560, AT3G18570, AT3G18670, AT3G18930, AT3G18950, AT3G19030, AT3G19080, AT3G19100,
AT3G19120, AT3G19230, AT3G19274, AT3G19320, AT3G19340, AT3G19390, AT3G19430, AT3G19440, AT3G19480, AT3G19508, AT3G19615, AT3G19920, AT3G19990, AT3G20015, AT3G20160, AT3G20200, AT3G20240, AT3G20280, AT3G20530, AT3G20640, AT3G20760, AT3G20820, AT3G20975, AT3G20980, AT3G21000,
AT3G21050, AT3G21100, AT3G21290, AT3G21310, AT3G21330, AT3G21352, AT3G21380, AT3G21400, AT3G21660, AT3G21690, AT3G21755, AT3G21900, AT3G21933, AT3G21945, AT3G21965, AT3G22100, AT3G22133, AT3G22150, AT3G22180, AT3G22250, AT3G22290, AT3G22340, AT3G22410, AT3G22560, AT3G22570,
AT3G22670, AT3G22800, AT3G22845, AT3G22968, AT3G22970, AT3G23090, AT3G23420, AT3G23660, AT3G23750, AT3G23840, AT3G23860, AT3G23970, AT3G24030, AT3G24200, AT3G24230, AT3G24420, AT3G24480, AT3G24508, AT3G24517, AT3G24600, AT3G24670, AT3G24680, AT3G25030, AT3G25182, AT3G25210,
AT3G25240, AT3G25290, AT3G25410, AT3G25590, AT3G25600, AT3G25610, AT3G25700, AT3G25810, AT3G25870, AT3G25940, AT3G26080, AT3G26130, AT3G26147, AT3G26240, AT3G26370, AT3G26490, AT3G26539, AT3G26540, AT3G26560, AT3G26580, AT3G26610, AT3G26612, AT3G26775, AT3G26782, AT3G26890,
AT3G26910, AT3G26990, AT3G27090, AT3G27110, AT3G27180, AT3G27200, AT3G27250, AT3G27270, AT3G27290, AT3G27325, AT3G27330, AT3G27510, AT3G27590, AT3G27680, AT3G27860, AT3G28330, AT3G28420, AT3G28460, AT3G28590, AT3G28690, AT3G28780, AT3G28900, AT3G29010, AT3G29195, AT3G29240,
AT3G29260, AT3G29375, AT3G29630, AT3G29635, AT3G29773, AT3G29776, AT3G30740, AT3G30839, AT3G32925, AT3G33055, AT3G33058, AT3G41979, AT3G42150, AT3G42780, AT3G43110, AT3G43180, AT3G43250, AT3G43291, AT3G43580, AT3G43710, AT3G43825, AT3G43910, AT3G43930, AT3G44100, AT3G44430,
AT3G44610, AT3G44700, AT3G44757, AT3G44770, AT3G44970, AT3G45120, AT3G45230, AT3G45310, AT3G45320, AT3G45420, AT3G45490, AT3G45620, AT3G45740, AT3G45790, AT3G45810, AT3G45900, AT3G45940, AT3G45990, AT3G46070, AT3G46110, AT3G46220, AT3G46450, AT3G46482, AT3G46500, AT3G46570,
AT3G46710, AT3G46720, AT3G46840, AT3G46880, AT3G46890, AT3G47010, AT3G47050, AT3G47190, AT3G47380, AT3G47530, AT3G47550, AT3G47800, AT3G47890, AT3G47940, AT3G47980, AT3G48115, AT3G48120, AT3G48195, AT3G48209, AT3G48240, AT3G48450, AT3G48510, AT3G48515, AT3G48620, AT3G48760,
AT3G48950, AT3G48980, AT3G49051, AT3G49055, AT3G49070, AT3G49210, AT3G49230, AT3G49320, AT3G49350, AT3G49370, AT3G49630, AT3G49668, AT3G49890, AT3G49900, AT3G49930, AT3G50120, AT3G50123, AT3G50150, AT3G50230, AT3G50370, AT3G50390, AT3G50420, AT3G50651, AT3G50685, AT3G50780,
AT3G50800, AT3G50810, AT3G50825, AT3G50835, AT3G51057, AT3G51070, AT3G51130, AT3G51230, AT3G51265, AT3G51325, AT3G51360, AT3G51410, AT3G51440, AT3G51450, AT3G51632, AT3G51670, AT3G51890, AT3G52030, AT3G52460, AT3G52470, AT3G52500, AT3G52520, AT3G52605, AT3G52710, AT3G52760,
AT3G52860, AT3G52957, AT3G52960, AT3G53040, AT3G53190, AT3G53270, AT3G53330, AT3G53490, AT3G53680, AT3G53730, AT3G53950, AT3G54000, AT3G54100, AT3G54200, AT3G54270, AT3G54390, AT3G54450, AT3G54510, AT3G54520, AT3G54630, AT3G54780, AT3G54940, AT3G55080, AT3G55240, AT3G55410,
AT3G55430, AT3G55566, AT3G55605, AT3G55646, AT3G55690, AT3G55720, AT3G55760, AT3G55780, AT3G55840, AT3G55870, AT3G56030, AT3G56050, AT3G56130, AT3G56275, AT3G56330, AT3G56360, AT3G56408, AT3G56410, AT3G56510, AT3G56570, AT3G56760, AT3G56810, AT3G56880, AT3G57157, AT3G57340,
AT3G57370, AT3G57540, AT3G57590, AT3G57680, AT3G57710, AT3G57790, AT3G57800, AT3G57810, AT3G57830, AT3G57980, AT3G58020, AT3G58180, AT3G58210, AT3G58250, AT3G58260, AT3G58280, AT3G58310, AT3G58450, AT3G58630, AT3G58660, AT3G58795, AT3G58877, AT3G58900, AT3G58930, AT3G58940,
AT3G58975, AT3G59080, AT3G59260, AT3G59270, AT3G59290, AT3G59580, AT3G59710, AT3G59765, AT3G59850, AT3G59880, AT3G60070, AT3G60080, AT3G60110, AT3G60180, AT3G60200, AT3G60320, AT3G60380, AT3G60410, AT3G60480, AT3G60490, AT3G60510, AT3G60520, AT3G60670, AT3G60750, AT3G60897,
AT3G60965, AT3G61200, AT3G61260, AT3G61280, AT3G61290, AT3G61320, AT3G61560, AT3G61680, AT3G61690, AT3G61820, AT3G61920, AT3G61947, AT3G62160, AT3G62260, AT3G62529, AT3G62590, AT3G62620, AT3G62630, AT3G62725, AT3G62780, AT3G62790, AT3G62820, AT3G62890, AT3G63003, AT3G63240,
AT3G63290, AT3G63320, AT3G63360, AT3G63380, AT4G00160, AT4G00300, AT4G00305, AT4G00530, AT4G00560, AT4G00585, AT4G00610, AT4G00750, AT4G00840, AT4G00890, AT4G00980, AT4G01000, AT4G01110, AT4G01130, AT4G01150, AT4G01200, AT4G01230, AT4G01280, AT4G01328, AT4G01330, AT4G01380,
AT4G01410, AT4G01455, AT4G01570, AT4G01670, AT4G01700, AT4G01740, AT4G01760, AT4G01860, AT4G01870, AT4G01915, AT4G01920, AT4G01960, AT4G02005, AT4G02030, AT4G02160, AT4G02170, AT4G02250, AT4G02317, AT4G02405, AT4G02420, AT4G02650, AT4G02820, AT4G02830, AT4G02930, AT4G03000,
AT4G03010, AT4G03364, AT4G03420, AT4G03505, AT4G03620, AT4G03820, AT4G03965, AT4G04296, AT4G04320, AT4G04690, AT4G04972, AT4G04990, AT4G05030, AT4G05040, AT4G05091, AT4G05160, AT4G05310, AT4G05540, AT4G06529, AT4G06549, AT4G06619, AT4G06700, AT4G07031, AT4G07408, AT4G08450,
AT4G08455, AT4G08867, AT4G08868, AT4G09040, AT4G09100, AT4G09130, AT4G09300, AT4G09420, AT4G09450, AT4G09965, AT4G10500, AT4G10507, AT4G10540, AT4G10620, AT4G10720, AT4G10750, AT4G10925, AT4G11040, AT4G11175, AT4G11211, AT4G11290, AT4G11300, AT4G11320, AT4G11405, AT4G11450,
AT4G11500, AT4G11610, AT4G11670, AT4G11730, AT4G11745, AT4G11876, AT4G11940, AT4G11945, AT4G11950, AT4G12050, AT4G12065, AT4G12130, AT4G12150, AT4G12160, AT4G12230, AT4G12270, AT4G12690, AT4G12710, AT4G12917, AT4G12950, AT4G13000, AT4G13040, AT4G13050, AT4G13070, AT4G13100,
AT4G13245, AT4G13270, AT4G13330, AT4G13400, AT4G13490, AT4G13500, AT4G13540, AT4G13600, AT4G13710, AT4G13730, AT4G13760, AT4G13790, AT4G14090, AT4G14104, AT4G14135, AT4G14149, AT4G14230, AT4G14240, AT4G14310, AT4G14368, AT4G14390, AT4G14620, AT4G14622, AT4G14730, AT4G14740,
AT4G14743, AT4G14746, AT4G14805, AT4G14900, AT4G15260, AT4G15270, AT4G15430, AT4G15450, AT4G15520, AT4G15630, AT4G15650, AT4G15755, AT4G15770, AT4G15890, AT4G15980, AT4G16030, AT4G16060, AT4G16095, AT4G16190, AT4G16260, AT4G16430, AT4G16490, AT4G16510, AT4G16550, AT4G16630,
AT4G16640, AT4G16745, AT4G16750, AT4G16810, AT4G16835, AT4G16850, AT4G17010, AT4G17020, AT4G17070, AT4G17100, AT4G17310, AT4G17390, AT4G17440, AT4G17560, AT4G17680, AT4G17690, AT4G17700, AT4G17780, AT4G17790, AT4G17860, AT4G17920, AT4G18230, AT4G18250, AT4G18335, AT4G18340,
AT4G18375, AT4G18422, AT4G18440, AT4G18596, AT4G18660, AT4G18670, AT4G18920, AT4G19130, AT4G19140, AT4G19220, AT4G19270, AT4G19390, AT4G19430, AT4G19460, AT4G19510, AT4G19520, AT4G19820, AT4G19980, AT4G20040, AT4G20080, AT4G20200, AT4G20220, AT4G20325, AT4G20480, AT4G20840

Transcription factor: NAC042 (AT2G43000)
